Organism: Homo sapiens
Source: ChEA3 tissue library, adipose
Content: genes co-expressed with the factor in samples of this tissue

Co-expressed genes (300):
FNDC3A, CHML, ZHX3, DPY19L3, MINDY2, ZNF623, TEX10, PPFIBP1, USP53, DNAJC13, ZEB1, AFF4, CAMSAP2, NPAT, ZZZ3, TMOD3, BBX, RALGAPB, ZC3H12C, TUT7, TPR, SLC26A2, SMCR8, BCLAF1, ICE1,
EXOC8, SETX, EXOG, HEATR1, MED13L, KLF12, TRPM7, TAF2, PPIP5K2, KIDINS220, GTF3C4, ZBTB38, EIF4G3, TPP2, FNDC3B, ATM, HYCC1, RBFOX2, ZC3HAV1L, MDN1, RAPGEF6, ATG2B, ZBTB24, SLK, NCOA7,
TCF12, ZNF81, KIAA0753, TCP11L1, RBM12, INPP4B, BRWD3, PHF20, CEP290, DST, QSER1, TP53BP1, PIGCP1, BTBD7, OTUD4, GMPS, LIN54, DNAJC10, UTP20, PRKDC, TEAD1, PLEKHA8, N4BP2, CHM, PUS7L,
CEP135, KIF3A, CDC27, MTR, KNTC1, DIP2B, AHCTF1, ENTPD4, OTULIN, RAPH1, PHACTR2, SRFBP1, ANKIB1, TOGARAM1, ANKRD28, SEC24B, GPSM2, CCDC6, BACH1, MSH6, SCLT1, MLH3, XRN1, WASHC4, MAP4K5,
TRIP12, MED14, MAP4K4, STAG1, NF1, BNC2, PDS5A, TRERF1, PRKD3, NIN, SOCS4, BDP1, KIAA0586, SLC30A4, ZDBF2, RASSF8, IQGAP1, SMAD5, SBNO1, MED17, PEAK1, ZNF621, ZNF587, SEC31A, TNKS,
YEATS2, SPG11, TASOR2, EPG5, FKTN, PHF20L1, SMC5, MGAT5, PARP4, MAP1B, CHD6, RAB3GAP2, RLIM, SMARCAD1, KDM5A, RIF1, PIBF1, PIK3C2A, TOPBP1, NEK1, POGK, ZNF486, DPYSL2, ZNF354C, RANBP2,
DNAJC16, DYNC1H1, ERCC6, JMY, PRDM10, ALS2, LAMC1, NIPAL3, TUT4, QTRT2, SPAST, POLR3A, PIAS1, GIGYF2, ADAM10, NOTCH2, TFPI, ATP11C, RSF1, RELCH, FOXO3, ZBTB11, PTPRG, MTAP, NIBAN1,
TGS1, CLASP1, FBXO38, SENP1, ITGA4, ERCC6L2, PTPN14, MAML2, AKAP11, CEP78, APPL1, CCDC186, OSBPL3, IGF1R, ATP8B2, DHX8, ZGRF1, PRDM5, TRIP11, CCNT1, UBR5, BMP2K, ABI2, GLG1, XIAP,
ZNHIT6, DOCK10, UGGT2, USP45, NAV3, VPS13A, KLHL28, SGTB, AQR, ABHD2, TYW5, SEC23IP, CDC42BPA, HDLBP, RNMT, SPICE1, LTN1, VIRMA, CDK6, CPLANE1, PAG1, CAND1, GCC2, EDEM1, DHX36,
B3GALNT2, SKIC3, ZNF451, TP53BP2, AHNAK2, SPCS3, EDEM3, ZNF841, ZNF292, MAN2A1, STAM2, SART3, AP4E1, DOCK7, VGLL3, REV3L, TMEM67, GMEB1, LATS1, ERC1, TASOR, ITCH, SACS, NAV2, CDK13,
ZNF41, EIF2AK4, PRRC1, AP1G1, ZFC3H1, DCAF17, ZNF236, XPC, XPO4, GNB4, SLC35F5, SEPTIN11, CEP350, SLFN12, ZNF800, SPAG9, ESYT2, RP1-290F12.3, MED13, CHIC1, SLC38A1, ZMYM4, CBX5, BOD1L1, ZBTB21,
SLC36A1, PCNX4, IFT80, WDFY2, MED1, CKAP5, PWWP2A, NUP50, RFX7, CEP83, MYO1B, SRGAP2C, DGKH, UHRF2, IGF2R, AHR, S1PR2, IFT81, SS18, ZFR, ANKLE2, MYOF, ARHGAP26, CLDN20, ADAM17

Transcription factor: NCOA3 (nuclear receptor coactivator 3)
